# Cnot7 (CCR4-NOT transcription complex, subunit 7)

Organism: Mus musculus
Source: RegNetwork

Targets (32):
- Ago2 (argonaute RISC catalytic subunit 2)
- Btg1 (BTG anti-proliferation factor 1)
- Btg1b (BTG anti-proliferation factor 1B)
- Btg1c (BTG anti-proliferation factor 1C)
- Btg2 (BTG anti-proliferation factor 2)
- Btg3 (BTG anti-proliferation factor 3)
- Btg4 (BTG anti-proliferation factor 4)
- Cnot1 (CCR4-NOT transcription complex, subunit 1)
- Cnot10 (CCR4-NOT transcription complex, subunit 10)
- Cnot11 (CCR4-NOT transcription complex, subunit 11)
- Cnot12 (CCR4-NOT transcription complex subunit 12)
- Cnot2 (CCR4-NOT transcription complex, subunit 2)
- Cnot3 (CCR4-NOT transcription complex, subunit 3)
- Cnot4 (CCR4-NOT transcription complex, subunit 4)
- Cnot6 (CCR4-NOT transcription complex, subunit 6)
- Cnot6l (CCR4-NOT transcription complex, subunit 6-like)
- Cnot8 (CCR4-NOT transcription complex, subunit 8)
- Cnot9 (CCR4-NOT transcription complex, subunit 9)
- Eif4e (eukaryotic translation initiation factor 4E)
- Eif4g1 (eukaryotic translation initiation factor 4, gamma 1)
- Nanos2 (nanos C2HC-type zinc finger 2)
- Pabpc1 (poly(A) binding protein, cytoplasmic 1)
- Pabpc1l (poly(A) binding protein, cytoplasmic 1-like)
- Pabpc1l2b (poly(A) binding protein, cytoplasmic 1-like 2B)
- Pabpc2 (poly(A) binding protein, cytoplasmic 2)
- Pabpc4 (poly(A) binding protein, cytoplasmic 4)
- Pabpc4l (poly(A) binding protein, cytoplasmic 4-like)
- Pabpc5 (poly(A) binding protein, cytoplasmic 5)
- Pabpc6 (poly(A) binding protein, cytoplasmic 6)
- Tob1 (transducer of ErbB-2.1)
- Tob2 (transducer of ERBB2, 2)
- Trp53rkb (transformation related protein 53 regulating kinase B)
